G-protein coupled neurotransmitter receptor activity involved in regulation of postsynaptic cytosolic calcium levels
Homo sapiens, SynGO expert annotations, shown on human orthologs

Identifier: GO:0098872
Parent terms: under neurotransmitter receptor activity involved in regulation of postsynaptic cytosolic calcium levels

Genes annotated directly (1):
- GRM1 (glutamate metabotropic receptor 1): (Intact tissue, Antagonist / agonist, Whole-cell patch clamp, Optical physiology) PMID 11487615
